Set: achondrogenesis
Species: Homo sapiens
Database: Harmonizome dataset DISEASES Text-mining Gene-Disease Association Evidence Scores
Description: An osteochondrodysplasia that has_material_basis_in deficient endochondral ossification which results_in dwarfism, short-trunk, short-limbed, anascara, disaprportionately large cranium, and a narrow chest which leads to death in utero or during early neonatal period. (Human Disease Ontology, DOID_0080043)
Set type: disease
Association: gene-disease associations from automated text-mining of biomedical literature
Measurement: association by text-mining

Genes (27):
- SLC26A2 (solute carrier family 26 member 2)
- COL2A1 (collagen type II alpha 1 chain)
- TRIP11 (thyroid hormone receptor interactor 11)
- SLC26A5 (solute carrier family 26 member 5)
- FAM120A (family with sequence similarity 120 member A)
- ACAN (aggrecan)
- COL9A2 (collagen type IX alpha 2 chain)
- MATN1 (matrilin 1)
- COMP (cartilage oligomeric matrix protein)
- DCN (decorin)
- MAP4 (microtubule associated protein 4)
- FMOD (fibromodulin)
- SLC26A3 (solute carrier family 26 member 3)
- ASPN (asporin)
- APBB1 (amyloid beta precursor protein binding family B member 1)
- MAP2 (microtubule associated protein 2)
- SEMA3A (semaphorin 3A)
- SLC26A4 (solute carrier family 26 member 4)
- BGN (biglycan)
- FYN (FYN proto-oncogene, Src family tyrosine kinase)
- IRF6 (interferon regulatory factor 6)
- MAPT (microtubule associated protein tau)
- FGF1 (fibroblast growth factor 1)
- ALPG (alkaline phosphatase, germ cell)
- ALPP (alkaline phosphatase, placental)
- ALPL (alkaline phosphatase, biomineralization associated)
- FN1 (fibronectin 1)
